GOBP_REGULATION_OF_MRNA_SPLICING_VIA_SPLICEOSOME
Homo sapiens, MSigDB 2026.2.Hs, GO biological process

regulation of mRNA splicing, via spliceosome

Exact source: GO:0048024

Members (114):
AAR2, ACIN1, ARB2A, ARGLU1, BANP, C1QBP, CCNL1, CCNL2, CDK11A, CDK11B, CELF1, CELF2, CELF3, CELF4, CELF5, CELF6, CLNS1A, CWC22, DAZAP1, DDX17, DDX5, DYRK1A, EFTUD2, FMR1, H1-2,
H1-3, HNRNPA1, HNRNPK, HNRNPL, HNRNPU, JMJD6, KHDRBS1, KHDRBS2, KHDRBS3, LARP7, MAGOH, METTL16, NCBP1, NOVA1, NOVA2, NSRP1, NUP98, PCBP4, PRDX6, PRMT5, PRPF8, PTBP1, PUF60, QKI, RBFOX1,
RBFOX2, RBFOX3, RBM11, RBM14, RBM15, RBM15B, RBM20, RBM23, RBM24, RBM25, RBM39, RBM4, RBM47, RBM4B, RBM5, RBM7, RBM8A, RBMX, RBMY1A1, RBPMS, RBPMS2, REST, RNPS1, RPS6KB1, SAP18,
SAP30BP, SFSWAP, SMU1, SNRNP200, SNRPB, SNRPD1, SNRPD2, SNRPD3, SNRPE, SNRPF, SNRPG, SNW1, SON, SRPK1, SRPK2, SRRM1, SRRM4, SRSF1, SRSF10, SRSF12, SRSF2, SRSF3, SRSF4, SRSF5, SRSF6,
SRSF7, SRSF8, SRSF9, STH, THRAP3, THUMPD2, TIA1, TIAL1, TRA2B, U2AF2, WDR77, WTAP, YTHDC1, ZBTB7A
